Glomerulopathy with Giant Fibrillar Deposits
Homo sapiens, Rat Genome Database disease ontology annotations

Identifier: DOID:9005563
Synonyms: Fibronectin glomerulopathy; GFND1; GFND2; Glomerular nephritis, familial, with fibronectin deposits; GLOMERULOPATHY WITH FIBRONECTIN DEPOSITS 1; Glomerulopathy With Fibronectin Deposits 2
Parent terms: is a membranoproliferative glomerulonephritis
Evidence codes: EXP inferred from experiment; IAGP association of genotype and phenotype

Genes annotated directly (3):
- FOXF1 (forkhead box F1): IAGP from ClinVar PMID:19500772
- INF2 (inverted formin 2): IAGP from ClinVar PMID:25741868
- FN1 (fibronectin 1): EXP from CTD; IAGP from ClinVar; IAGP from OMIM; 2 more
